Organism: Macaca mulatta
Source: Gene Ontology annotations
Aspect: cellular component
Evidence codes: IBA biological aspect of ancestor; IEA electronic annotation

Genes annotated directly (1):
- WDR18 (WD repeat domain 18): part of, IBA; IEA

Genes annotated directly: part of, IEA (6):
- LAS1L (LAS1 like ribosome biogenesis factor)
- MDN1 (midasin AAA ATPase 1)
- NOL9 (nucleolar protein 9)
- PELP1 (proline, glutamate and leucine rich protein 1)
- SENP3 (SUMO specific peptidase 3)
- TEX10 (testis expressed 10)

GO term: rixosome complex
A conserved RNA endonuclease complex required for spreading and epigenetic inheritance of heterochromatin. The rixosome contains six unique subunits: three structural subunits (Crb3, Rix1, and Ipi1) which form the core of the complex, and three catalytic subunits (the endonuclease Las1, the polynucleotide kinase Grc3, and the AAA-type ATPase Mdn1), which are involved in the processing of ribosomal RNA precursors. All subunits are essential for viability and are conserved from yeast to mammals, including humans.
Identifier: GO:0120330
Parent terms: is a endoribonuclease complex
